RNA polymerase III complex
Homo sapiens, Harmonizome dataset GO Cellular Component Annotations 2023

RNA polymerase III, one of three nuclear DNA-directed RNA polymerases found in all eukaryotes, is a multisubunit complex; typically it produces 5S rRNA, tRNAs and some of the small nuclear RNAs. Two large subunits comprise the most conserved portion including the catalytic site and share similarity with other eukaryotic and bacterial multisubunit RNA polymerases. The remainder of the complex is composed of smaller subunits (generally ten or more), some of which are also found in RNA polymerase I and others of which are also found in RNA polymerases I and II. Although the core is competent to mediate ribonucleic acid synthesis, it requires additional factors to select the appropriate template. (Gene Ontology, GO_0005666)

Link: http://amigo.geneontology.org/amigo/term/GO:0005666
Set type: cellular component
Association: gene-cellular component associations from curated gene annotations
Measurement: association by literature curation

Genes (18):
- CRCP (CGRP receptor component)
- POLR1C (RNA polymerase I and III subunit C)
- POLR1D (RNA polymerase I and III subunit D)
- POLR2E (RNA polymerase II, I and III subunit E)
- POLR2F (RNA polymerase II, I and III subunit F)
- POLR2H (RNA polymerase II, I and III subunit H)
- POLR2K (RNA polymerase II, I and III subunit K)
- POLR2L (RNA polymerase II, I and III subunit L)
- POLR3A (RNA polymerase III subunit A)
- POLR3B (RNA polymerase III subunit B)
- POLR3C (RNA polymerase III subunit C)
- POLR3D (RNA polymerase III subunit D)
- POLR3E (RNA polymerase III subunit E)
- POLR3F (RNA polymerase III subunit F)
- POLR3G (RNA polymerase III subunit G)
- POLR3GL (RNA polymerase III subunit GL)
- POLR3H (RNA polymerase III subunit H)
- POLR3K (RNA polymerase III subunit K)
